Gene list: PMC8311660-Table 4.xlsx-DEGs In Each subtypes-HER2 ERBB2
Species: Homo sapiens
Database: Enrichr library Rummagene kinases
Study: PMC8311660
Set type: gene sets mined from supplementary tables of open-access papers
Resource: https://rummagene.com/

Genes (79):
- INTS7 (integrator complex subunit 7)
- ZC3H12B (zinc finger CCCH-type containing 12B)
- RPL39L (ribosomal protein L39 like)
- EZH2 (enhancer of zeste 2 polycomb repressive complex 2 subunit)
- TLR3 (toll like receptor 3)
- RBPMS2 (RNA binding protein, mRNA processing factor 2)
- SIDT2 (SID1 transmembrane family member 2)
- MKRN3 (makorin ring finger protein 3)
- ARHGEF28 (Rho guanine nucleotide exchange factor 28)
- DNMT3B (DNA methyltransferase 3 beta)
- PIWIL2 (piwi like RNA-mediated gene silencing 2)
- ZC3H6 (zinc finger CCCH-type containing 6)
- MRPL13 (mitochondrial ribosomal protein L13)
- DZIP1L (DAZ interacting zinc finger protein 1 like)
- ACO1 (aconitase 1)
- ZFP36 (ZFP36 zinc finger CCCH-type)
- ELAVL2 (ELAV like RNA binding protein 2)
- ZCCHC24 (zinc finger CCHC-type containing 24)
- OAS3 (2'-5'-oligoadenylate synthetase 3)
- OAS1 (2'-5'-oligoadenylate synthetase 1)
- BARD1 (BRCA1 associated RING domain 1)
- BOP1 (BOP1 ribosomal biogenesis factor)
- NOVA2 (NOVA alternative splicing regulator 2)
- BICC1 (BicC family RNA binding protein 1)
- TIPARP (TCDD inducible poly(ADP-ribose) polymerase)
- DDX39A (DExD-box helicase 39A)
- OASL (2'-5'-oligoadenylate synthetase like)
- QKI (QKI, KH domain containing RNA binding)
- EXOSC4 (exosome component 4)
- CLK1 (CDC like kinase 1)
- PABPC5 (poly(A) binding protein cytoplasmic 5)
- NOVA1 (NOVA alternative splicing regulator 1)
- RPP25 (ribonuclease P/MRP subunit p25)
- RNASE4 (ribonuclease A family member 4)
- MRPL12 (mitochondrial ribosomal protein L12)
- HABP4 (hyaluronan binding protein 4)
- NYNRIN (NYN domain and retroviral integrase containing)
- EEF1A2 (eukaryotic translation elongation factor 1 alpha 2)
- ZFP36L2 (ZFP36 like 2 zinc finger CCCH-type)
- FTO (FTO alpha-ketoglutarate dependent dioxygenase)
- RBMS2 (RNA binding motif single stranded interacting protein 2)
- RDM1 (RAD52 motif containing 1)
- CELF2 (CUGBP Elav-like family member 2)
- LARP6 (La ribonucleoprotein 6, translational regulator)
- SAMD4A (sterile alpha motif domain containing 4A)
- POP1 (POP1 ribonuclease P/MRP subunit)
- ZNF106 (zinc finger protein 106)
- IGF2BP3 (insulin like growth factor 2 mRNA binding protein 3)
- AFF3 (ALF transcription elongation factor 3)
- CPEB2 (cytoplasmic polyadenylation element binding protein 2)
- TDRD1 (tudor domain containing 1)
- PURA (purine rich element binding protein A)
- EIF4E3 (eukaryotic translation initiation factor 4E family member 3)
- ESRP1 (epithelial splicing regulatory protein 1)
- RBMS3 (RNA binding motif single stranded interacting protein 3)
- CLK4 (CDC like kinase 4)
- PTRH2 (peptidyl-tRNA hydrolase 2)
- DQX1 (DEAQ-box RNA dependent ATPase 1)
- ANG (angiogenin)
- RNASEH2A (ribonuclease H2 subunit A)
- LIN28A (lin-28 RNA binding posttranscriptional regulator A)
- MEX3A (mex-3 RNA binding family member A)
- RAVER2 (ribonucleoprotein, PTB binding 2)
- MPHOSPH6 (M-phase phosphoprotein 6)
- RBPMS (RNA binding protein, mRNA processing factor)
- DCAF13 (DDB1 and CUL4 associated factor 13)
- OAS2 (2'-5'-oligoadenylate synthetase 2)
- ESRP2 (epithelial splicing regulatory protein 2)
- FBXO17 (F-box protein 17)
- CAVIN1 (caveolae associated protein 1)
- JAKMIP1 (janus kinase and microtubule interacting protein 1)
- IGF2BP1 (insulin like growth factor 2 mRNA binding protein 1)
- SMAD3 (SMAD family member 3)
- GSPT2 (G1 to S phase transition 2)
- EXO1 (exonuclease 1)
- ISG20 (interferon stimulated exonuclease gene 20)
- CTIF (cap binding complex dependent translation initiation factor)
- RBM24 (RNA binding motif protein 24)
- ZC3H12C (zinc finger CCCH-type containing 12C)
